Organism: Saccharomyces cerevisiae S288C
Source: Gene Ontology annotations
Aspect: molecular function
Evidence codes: IBA biological aspect of ancestor; IDA direct assay; IEA electronic annotation

Genes annotated directly (2):
- APN1 (DNA-(apurinic or apyrimidinic site) lyase APN1): enables, IDA PMID:3056935; IBA
- APN2 (DNA-(apurinic or apyrimidinic site) lyase APN2): enables, IDA PMID:11238902; IBA

Genes annotated directly: enables, IEA (9):
TRL1 PDE2 PHO81 PDE1 TDP1 AIM6 GDE1 PLC1 PGC1

Further genes annotated to more specific terms (8):
CPD1, SPO14, NPP1, FMP30, NPP2, USB1, YJL132W, ISC1

GO term: phosphoric diester hydrolase activity
Catalysis of the hydrolysis of a phosphodiester to give a phosphomonoester and a free hydroxyl group.
Identifier: GO:0008081
Parent terms: is a phosphoric ester hydrolase activity
Child terms with annotated genes: cyclic-nucleotide phosphodiesterase activity (5); phosphodiesterase I activity (2); C-type glycerophospholipase activity (3); D-type glycerophospholipase activity (3); sphingomyelin phosphodiesterase activity (1); glycerophosphocholine phosphodiesterase activity (1); glycerophosphoinositol glycerophosphodiesterase activity (1); tyrosyl-DNA phosphodiesterase activity (2)
